Organism: Saccharomyces cerevisiae S288C
Source: Saccharomyces Genome Database phenotype annotations

Genes whose perturbation gives this phenotype (2):
- LAG1 (sphingosine N-acyltransferase LAG1): null, classical genetics, during diauxic shift PMID:23286903
- LAC1 (sphingosine N-acyltransferase LAC1): null, classical genetics, during diauxic shift PMID:23286903

Phenotype: chemical compound accumulation: increased (C20 phytosphingosine(1+))
Parent terms: is a chemical compound accumulation: increased
